Set: Fetal Alcohol Spectrum Disorders
Species: Homo sapiens
Database: Enrichr library DisGeNET
Set type: genes associated with a disease
Resource: https://www.disgenet.org

Genes (23):
PIK3CB, BPIFA1, PIK3CD, IGF1R, SLITRK2, PIK3CA, L1CAM, PTEN, GRIN2B, OTX2, PDGFRA, CHL1, MECP2, PIK3CG, KCNA3, CAT, NOS1, IGF1, GABPA, MAPK1, BCL2, POMC, SRF
